# GCUGAGA

Organism: Mus musculus
Source: miEAA, miRBase Seed family mature

microRNAs (1):
- mmu-miR-883a-5p
